# alcoholdependent

Organism: Homo sapiens
Source: Harmonizome dataset GeneRIF Biological Term Annotations
Set type: biological term
Association: gene-biological term associations from literature-supported statements describing functions of genes
Measurement: association by literature curation

Genes (30):
ADCY5, ADCY8, ADH1B, ALDH2, ANKK1, AR, BDNF, CHRNB3, CRHR1, DBH, DRD1, DRD2, GATA4, GRIK3, HTR1A, HTR1B, HTR2A, JUN, MAOA, NGF, NPY, NRDC, OPRM1, PDYN, POMC,
REN, S100B, SAT1, SLC6A3, SLC6A4
